Organism: Homo sapiens
Source: Enrichr library Rummagene signatures
Set type: gene sets mined from supplementary tables of open-access papers
Resource: https://rummagene.com/

Labelled down (50):
CPB1, MAST3, BARD1, SPHK2, PTPRJ, SLC5A5, ENTPD7, EDN1, CAPN9, IGFBP2, PDK2, SKIL, SIDT1, PRODH, AKR1B10, FGFR3, MX2, GPRC5C, IDUA, MTHFR, ACTC1, GPR19, VPS50, SELENOP, CAMK1D,
SLC29A3, ASB7, YBX2, MX1, SYNPO, LFNG, PKP1, DTNB, NR4A2, THRB, TFF2, MYH7, CELSR2, TFCP2L1, GTF3C5, HSD11B2, CDKAL1, CPA2, NR6A1, BTG2, CLPS, AKR1B15, SLC25A23, CYP39A1, TENT5C

Set: PMC6042247-NIHMS966841-supplement-Sup Table 2.xlsx-HALLMARK KRAS SIGNALING DN xls-PROBE
Study: PMC6042247
